Organism: Homo sapiens
Source: Enrichr library Elsevier Pathway Collection
Set type: genes taking part in a curated pathway
Resource: http://www.transgene.ru/disease-pathways/

Genes (11):
- SNCG (synuclein gamma)
- CYP1A1 (cytochrome P450 family 1 subfamily A member 1)
- CYP1B1 (cytochrome P450 family 1 subfamily B member 1)
- AHR (aryl hydrocarbon receptor)
- ARNT (aryl hydrocarbon receptor nuclear translocator)
- BCL2 (BCL2 apoptosis regulator)
- RB1 (RB transcriptional corepressor 1)
- ESR2 (estrogen receptor 2)
- ESR1 (estrogen receptor 1)
- E2F1 (E2F transcription factor 1)
- PAEP (progestagen associated endometrial protein)

Set: Dioxin Role in Endometriosis
